Organism: Drosophila melanogaster
Source: Gene Ontology annotations
Aspect: biological process
Further genes annotated only to more specific terms: 647
Evidence codes: IBA biological aspect of ancestor; IEA electronic annotation; IMP mutant phenotype

Genes annotated directly (4):
- ft (fat): involved in, IMP PMID:23667559
- grn (grain): involved in, IMP PMID:11044401
- LanA (Laminin A): involved in, IBA; IEA
- LanB1 (LanB1): involved in, IBA; IEA

Genes annotated directly: involved in, IEA (5):
- ck (crinkled)
- didum (dilute class unconventional myosin)
- Myo28B1 (Myosin 28B1)
- shn (schnurri)
- sls (sallimus)

Genes annotated directly: involved in, IBA (5):
ftz-f1 LanB2 NetA NetB wb

GO term: tissue development
The process whose specific outcome is the progression of a tissue over time, from its formation to the mature structure.
Identifier: GO:0009888
Synonyms: histogenesis
Parent terms: is a anatomical structure development
Child terms with annotated genes: ectoderm development (16); endoderm development (7); mesoderm development (95); digestive tract mesoderm development (5); epidermis development (65); mesectoderm development (6); tissue morphogenesis (361); epithelium development (570); mesenchyme development (13); muscle tissue development (14)
